# GO0000788 nuclear nucleosome

Organism: Homo sapiens
Source: miEAA, miRWalk GO mature

microRNAs (3):
hsa-miR-26b-5p, hsa-miR-125b-5p, hsa-miR-20a-5p
